muscle cell of abdominal 2 lateral longitudinal muscle 1
Drosophila melanogaster, FlyBase phenotype annotations (phenotypic class, or the anatomical structure affected)

Any muscle cell (FBbt:00005074) that is part of some abdominal 2 lateral longitudinal muscle 1 (FBbt:00058527).

Identifier: FBbt:00000710
Synonyms: A2 LL1 cell
Parent terms: is a muscle cell of A1-7 lateral longitudinal muscle 1; is a abdominal 2 longitudinal muscle cell; part of abdominal 2 lateral longitudinal muscle 1

Genes whose perturbation gives this phenotype (7):
- insc (inscuteable): insc<3> PMID:9347916
- numb (numb): numb<1> PMID:9428422
- mys (myospheroid): mys<11> PMID:8026331
- vn (vein): vn<L6> (precursor) PMID:10349622
- Egfr (Epidermal growth factor receptor): Egfr<f1> PMID:9570772
- rho (rhomboid): rho<5> PMID:2110920
- if (inflated): if<B4> PMID:8026331
